TINAG (Homo sapiens): relations recorded in curated interaction databases

TINAG interacts with ACAD11 (IntAct/BioGRID) [PMID 28514442, 33961781]; BOLA1 (IntAct/BioGRID) [PMID 28514442]; COL4A1 (IntAct/BioGRID) [PMID 28514442, 33961781]; COP1 (IntAct/BioGRID) [PMID 28514442, 33961781]; CPB2 (IntAct/BioGRID) [PMID 21988832]; CTU1 (IntAct/BioGRID) [PMID 28514442, 33961781]; CTU2 (IntAct/BioGRID) [PMID 28514442, 33961781]; CUL1 (IntAct/BioGRID) [PMID 28514442]; EPDR1 (IntAct/BioGRID) [PMID 28514442, 33961781]; FBXO21 (BioGRID) [PMID 33961781]; GFER (IntAct/BioGRID) [PMID 28514442, 33961781]; HSPA5 (IntAct/BioGRID) [PMID 28514442]; IDE (IntAct/BioGRID) [PMID 28514442, 33961781]; MOCS1 (IntAct/BioGRID) [PMID 28514442, 33961781]; NEDD9 (BioGRID) [PMID 33961781]; NUDT6 (IntAct/BioGRID) [PMID 28514442, 33961781]; PPP2CA (IntAct/BioGRID) [PMID 28514442, 33961781]; RAD23A (BioGRID) [PMID 19292762]; STK40 (IntAct/BioGRID) [PMID 28514442, 33961781]; TERF1 (HPRD) [PMID 10581025]; TMEM45B (IntAct/BioGRID) [PMID 21988832]; TRAF7 (IntAct/BioGRID) [PMID 28514442, 33961781]; TSHB (IntAct/BioGRID) [PMID 28514442, 33961781]; TYW3 (IntAct/BioGRID) [PMID 28514442, 33961781]; VPS26A (IntAct/BioGRID) [PMID 28514442, 33961781].
TINAG interacts with ZNF460 (IntAct/BioGRID) [PMID 28514442]; ZNF579 (IntAct/BioGRID) [PMID 28514442, 33961781]; ZNF696 (IntAct/BioGRID) [PMID 28514442, 33961781].